Organism: Homo sapiens
Source: Gene Ontology annotations
Aspect: molecular function
Evidence codes: IBA biological aspect of ancestor; IDA direct assay; IEA electronic annotation

Genes annotated directly (1):
- GIPR: enables, IDA (part of gastric inhibitory peptide signaling pathway) PMID:26572091; IEA; IBA

GO term: gastric inhibitory peptide receptor activity
Combining with gastric inhibitory peptide (GIP) and transmitting the signal across the membrane to activate an associated G-protein.
Identifier: GO:0016519
Synonyms: GIP receptor activity; glucose-dependent insulinotropic polypeptide receptor activity
Parent terms: is a G protein-coupled receptor activity
